Gene set: GOMF_LIPOPOLYSACCHARIDE_IMMUNE_RECEPTOR_ACTIVITY
Species: Mus musculus
Database: MSigDB 2026.2.Mm, GO molecular function
Description: lipopolysaccharide immune receptor activity
Exact source: GO:0001875

Members (9):
Scarb1, Ly96, Cd180, Tlr1, Tlr6, Tlr2, Tlr4, Cd14, Ptafr
